# autoinflammation, antibody deficiency, and immune dysregulation syndrome

Organism: Mus musculus
Source: Alliance of Genome Resources disease annotations
Evidence codes: IEA electronic annotation

An autoimmune disease characterized by recurrent blistering skin lesions with a dense inflammatory infiltrate and variable involvement of other tissues, including joints, the eye, and the gastrointestinal tract that has material basis in heterozygous mutation in the PLCG2 gene on chromosome 16q23.

Associated genes (1):
- Plcg2 (phospholipase C, gamma 2): implicated via orthology, IEA based on PLCG2 (Hsa)

Identifier: DOID:0070615
Synonyms: APLAID; autoinflammation and PLCG2-associated antibody deficiency and immune dysregulation; AUTOINFLAMMATION, ANTIBODY DEFICIENCY, AND IMMUNE DYSREGULATION; autoinflammation, antibody deficiency, and immune dysregulation, PLCG2-associated; AUTOINFLAMMATION-PLCG2-ASSOCIATED ANTIBODY DEFICIENCY-IMMUNE DYSREGULATION
Parent terms: is a autosomal dominant disease; is a primary immunodeficiency disease; is a Hereditary Autoinflammatory Diseases
